Gene-disease associations from all sources, text mining included, DisGeNET
Organism: Homo sapiens

Optic Nerve Aplasia, Bilateral: PAX6, OTX2, CNTN4, ATOH7
Optic Nerve Astrocytoma: BRAF, CDKN2A, KIAA1549
Optic Nerve Hypoplasia and Abnormalities of the Central Nervous System: SOX2, SOX2-OT
Optic Nerve Hypoplasia, Bilateral: PAX6, ELP4, ATOH7
Optic ataxia: PSEN1
Optic atrophy from cranial nerve compression: CLCN7, PLEKHM1, TCIRG1, SOST
Optic atrophy, intellectual disability syndrome: NR2F1, NR2F1-AS1
Optic disc neovascularization: PLXNA2
Optic disc structural anomaly: MMP19, MYCBP2
Optic nerve misrouting: SLC38A8, GPR143
Optic nerve oedema: ALPK1
Optic nerve pallor: PLA2G6
Optic perineuritis: MOG
Optically empty vitreous: VCAN, COL2A1
Opticociliary vessels: HLA-B
Oral Cavity Granular Cell Tumor: S100A1, S100B
Oral Cavity Mucosal Melanoma: NES
Oral Hemorrhage: WAS
Oral Intraepithelial Neoplasia: PTGS2, PRMT5
Oral allergy syndrome: FLG, PFAS, SMOC1
Oral candida albicans infection: IL17A, IL22
Oral cavity telangiectasia: ENG
Oral condyloma acuminatum: TP53
Oral fungal infection: STAT3
Oral herpes simplex infection: IFNL4
Oral lesion: MMP2, SNTB1, SAMD4A, ANKRD17, CNTN4
Oral motor hypotonia: CTNS, HTT, PTCH1
Oral mucosa nodule: GLMN
Oral papillomatosis: PTEN
Oral paracoccidioidomycosis: ESR1
Oral synechia: ABCC9, TGDS, TCTN3
Oral wart: PTEN, KRT4, TP53
Oral-facial-digital syndrome, type 2: NEK1
Orange discoloured tonsils: ABCA1
Orbital Melanoma: GNAQ
Orbital craniosynostosis: P4HB
Orbital cyst: PAX2, PTCH1, PTCH2, SUFU
Orbital lymphoma: CDK1, POLD1
Organ surgical site infection: PLA2G15, ACSS2, ACCS
Organic Brain Syndrome, Nonpsychotic: INS
